TIRAP-dependent toll-like receptor 4 signaling pathway
Gallus gallus, Gene Ontology annotations

The series of molecular signals initiated by a ligand binding to a toll-like receptor 4 where the TIRAP/MAL adaptor mediates transduction of the signal. Toll-like 4 receptors are pattern recognition receptors that bind bacterial lipopolysaccharide (LPS) to initiate an innate immune response.

Identifier: GO:0035665
Synonyms: MAL-dependent toll-like receptor 4 signaling pathway; MyD88 adapter-like dependent toll-like receptor 4 signaling pathway; TIRAP-dependent TLR4 signaling pathway; TIRAP-dependent toll-like receptor 4 signalling pathway
Parent terms: is a toll-like receptor 4 signaling pathway; is a TIRAP-dependent toll-like receptor signaling pathway
Aspect: biological process
Evidence codes: IEA electronic annotation

Genes annotated directly (1):
- TIRAP (TIR domain containing adaptor protein): involved in, IEA
